Organism: Mus musculus
Source: CellMarker 2.0
Tissue: Brain
Condition: normal

Marker genes (6):
- Eya2 (EYA transcriptional coactivator and phosphatase 2): single-cell sequencing (PMID 24768691)
- Fzd10 (frizzled class receptor 10): single-cell sequencing (PMID 24768691)
- Isl1 (ISL1 transcription factor, LIM/homeodomain): single-cell sequencing (PMID 24768691)
- Jag2 (jagged 2): single-cell sequencing (PMID 24768691)
- Neurod1 (neurogenic differentiation 1): single-cell sequencing (PMID 24768691)
- Neurog2 (neurogenin 2): single-cell sequencing (PMID 24768691)

Cell type: Late neuroblast, Brain
Cell Ontology: CL:0000031
Papers: Reconstruction of the mouse otocyst and early neuroblast lineage at single-cell resolution. Cell 2014 (PMID 24768691)
